Organism: Homo sapiens
Source: Probes & Drugs

Targets (30):
- FFP: biochemical pActivity 4.35
- CA5B (carbonic anhydrase 5B): biochemical pActivity 5.4
- CA6 (carbonic anhydrase 6): biochemical pActivity 5.31
- MAPK1 (mitogen-activated protein kinase 1): biochemical pActivity 4.8
- MEN1 (menin 1): biochemical pActivity 4.55
- MAPK14 (mitogen-activated protein kinase 14): biochemical pActivity 4.17
- CA2 (carbonic anhydrase 2): biochemical pActivity 5.74
- FBXO3 (F-box protein 3): biochemical pActivity 5.0
- APEX1 (apurinic/apyrimidinic endodeoxyribonuclease 1): biochemical pActivity 5.6
- CA1 (carbonic anhydrase 1): biochemical pActivity 5.62
- ALOX15 (arachidonate 15-lipoxygenase): biochemical pActivity 4.9
- RECQL (RecQ like helicase): biochemical pActivity 4.85
- REP: biochemical pActivity 4.0
- TDP1 (tyrosyl-DNA phosphodiesterase 1): biochemical pActivity 5.5
- CA7 (carbonic anhydrase 7): biochemical pActivity 6.35
- CA12 (carbonic anhydrase 12): biochemical pActivity 5.33
- MAPK10 (mitogen-activated protein kinase 10): biochemical pActivity 4.05
- KDM4E (lysine demethylase 4E): biochemical pActivity 4.95
- KMT2A (lysine methyltransferase 2A): biochemical pActivity 4.55
- ALDH1A1 (aldehyde dehydrogenase 1 family member A1): biochemical pActivity 5.0
- IAP: biochemical pActivity 4.62
- HPGD (15-hydroxyprostaglandin dehydrogenase): biochemical pActivity 4.7
- CA14 (carbonic anhydrase 14): biochemical pActivity 4.94
- CA4 (carbonic anhydrase 4): biochemical pActivity 5.31
- CA15: biochemical pActivity 5.12
- CA3 (carbonic anhydrase 3): biochemical pActivity 5.45
- CA13 (carbonic anhydrase 13): biochemical pActivity 4.98
- CA5A (carbonic anhydrase 5A): biochemical pActivity 5.38
- MAPT (microtubule associated protein tau): biochemical pActivity 4.82
- CA9 (carbonic anhydrase 9): biochemical pActivity 5.3

Compound: CIANIDOL
